normal growth on tolnaftate
Schizosaccharomyces pombe, PomBase single-locus phenotype annotations

A phenotype in which vegetative cell population growth is normal (i.e. indistinguishable from wild type) in a medium containing tolnaftate.

Identifier: FYPO:0007557
Synonyms: normal cell population growth in presence of tolnaftate; normal cell population growth on TFT; normal cell population growth on tolnaftate; normal vegetative cell population growth on tolnaftate
Parent terms: is a normal vegetative cell population growth

Genes whose perturbation gives this phenotype (11):
- rps2801 (40S ribosomal protein eS28): rps2801delta (deletion, cell growth assay) PMID:33223513
- gaf1 (DNA-binding transcription factor, nutrient sensing, zf-GATA-type Gaf1): gaf1delta (deletion, cell growth assay) PMID:33223513
- rps1601 (40S ribosomal protein uS9): rps1601delta (deletion, cell growth assay) PMID:33223513
- rps2402 (40S ribosomal protein eS24): rps2402delta (deletion, cell growth assay) PMID:33223513
- rps1901 (40S ribosomal protein eS19): rps1901delta (deletion, cell growth assay) PMID:33223513
- mfs1 (MFS family transmembrane transporter Mfs1): mfs1delta (deletion, cell growth assay) PMID:33223513
- rps1802 (40S ribosomal protein uS13): rps1802delta (deletion, cell growth assay) PMID:33223513
- rps1002 (40S ribosomal protein eS10): rps1002delta (deletion, cell growth assay) PMID:33223513
- rpl1602 (60S ribosomal protein uL13): rpl1602delta (deletion, cell growth assay) PMID:33223513
- tif452 (translation initiation factor eIF4E, 4F complex E subunit): tif452delta (deletion, cell growth assay) PMID:33223513
- hri1 (eIF2 alpha kinase Hri1): hri1delta (deletion, cell growth assay) PMID:33223513
